urinary bladder development (GO:0060157)
Rattus norvegicus, miEAA, GO Annotations indirect mature

microRNAs (2):
- rno-miR-145-5p
- rno-miR-9a-5p
